Organism: Homo sapiens
Source: Rat Genome Database disease ontology annotations
Evidence codes: EXP inferred from experiment; IAGP association of genotype and phenotype

Genes annotated directly (14):
- SLC2A1 (solute carrier family 2 member 1): IAGP from ClinVar PMID:25741868
- REPS1 (RALBP1 associated Eps domain containing 1): IAGP from ClinVar PMID:25741868
- DCAF17 (DDB1 and CUL4 associated factor 17): IAGP from ClinVar
- CP (ceruloplasmin): IAGP from ClinVar; IAGP from ClinVar PMID:12351628; IAGP from ClinVar PMID:16629161; 2 more
- CRAT (carnitine O-acetyltransferase): IAGP from ClinVar PMID:25741868
- PLA2G6 (phospholipase A2 group VI): IAGP from ClinVar; IAGP from ClinVar PMID:16199547; IAGP from ClinVar PMID:16783378; 7 more
- PANK2 (pantothenate kinase 2): EXP from CTD PMID:20629144
- COASY (Coenzyme A synthase): IAGP from ClinVar; IAGP from ClinVar PMID:21264299; IAGP from ClinVar PMID:25741868
- FA2H (fatty acid 2-hydroxylase): IAGP from ClinVar PMID:20853438; IAGP from ClinVar PMID:27316240
- C19orf12 (chromosome 19 open reading frame 12): IAGP from ClinVar PMID:21981780; IAGP from ClinVar PMID:25741868
- ATP13A2 (ATPase cation transporting 13A2): IAGP from ClinVar; IAGP from ClinVar PMID:30487145
- STUB1 (STIP1 homology and U-box containing protein 1): IAGP from ClinVar PMID:25741868
- WDR45 (WD repeat domain 45): EXP from CTD PMID:23435086; IAGP from ClinVar; IAGP from ClinVar PMID:16199547
- DDX3X (DEAD-box helicase 3 X-linked): IAGP from ClinVar PMID:22722829

Further genes annotated to more specific terms (8):
- LOC130065345
- LOC126863256
- FTL (ferritin light chain)
- SNCA (synuclein alpha)
- SNCB (synuclein beta)
- FTH1 (ferritin heavy chain 1)
- NOX1 (NADPH oxidase 1)
- SNCG (synuclein gamma)

Disease: neurodegeneration with brain iron accumulation
A neurodegenerative disease characterized by progressive iron accumulation in the basal ganglia and other regions of the brain, resulting in extrapyramidal movements, such as parkinsonism and dystonia.
Identifier: DOID:0110734
Synonyms: NBIA; neurodegeneration with brain iron accumulation (NBIA)
Parent terms: is a neurodegenerative disease; is a iron metabolism disease; is a neuroaxonal dystrophy
Child terms with annotated genes: neurodegeneration with brain iron accumulation 2A (1); neurodegeneration with brain iron accumulation 2B (3); neurodegeneration with brain iron accumulation 3 (2); neurodegeneration with brain iron accumulation 4 (1); neurodegeneration with brain iron accumulation 5 (2); neurodegeneration with brain iron accumulation 6 (1); pantothenate kinase-associated neurodegeneration (5); Neurodegeneration with Brain Iron Accumulation 9 (1); Neurodegeneration with Brain Iron Accumulation 7 (1); Neurodegeneration with Brain Iron Accumulation 8 (1)
